rDNA binding
Canis lupus familiaris, Gene Ontology annotations

Binding to a DNA sequence encoding a ribosomal RNA.

Identifier: GO:0000182
Synonyms: ribosomal DNA binding
Parent terms: is a sequence-specific double-stranded DNA binding
Child terms with annotated genes: 5S rDNA binding (4)
Aspect: molecular function
Evidence codes: IBA biological aspect of ancestor; IEA electronic annotation

Genes annotated directly (4):
- BEND3 (BEN domain containing 3): enables, IBA; IEA
- BNC1 (basonuclin zinc finger protein 1): enables, IEA
- DHX33 (DEAH-box helicase 33): enables, IEA
- MACROH2A1 (macroH2A.1 histone): enables, IEA

Further genes annotated to more specific terms (4):
MTOR, GTF3C5, GTF3C2, MAF1
